# HOXD10

Organism: Homo sapiens
Source: miEAA, TransmiR Transcription factors precursor

microRNAs (1):
hsa-mir-146a
